PMC6938365-pone.0226733.s019.txt--MAFK MAFK
Homo sapiens, Enrichr library Rummagene transcription factors

Study: PMC6938365
Set type: gene sets mined from supplementary tables of open-access papers
Resource: https://rummagene.com/

Genes (89):
ADCY8, ADK, AJAP1, ALCAM, ANKRD27, ARG1, ARHGEF3, B3GAT2, BOC, CALB1, CCDC85C, CDH11, CDH12, CDH13, CDH8, CDKN1C, COL25A1, CPNE4, CPNE6, CRIM1, CRTAC1, CSGALNACT2, CTH, DACT2, DAPK1,
DPYD, EFTUD2, EPHA5, EXPH5, FAT1, FGFBP3, FRZB, GPC3, GPR37, GRB14, HNRNPM, HOMER1, IGSF11, IL6R, IQGAP2, ITGA11, ITPR1, JUN, KDM7A, KHDRBS2, KIRREL3, KLHL14, LINGO2, LRIG1, MEOX2,
MRO, MTHFD1L, MTMR12, MTUS2, NECTIN1, NR4A3, NRIP1, NTM, NTNG1, OSBPL3, PHKB, PIP5K1B, PKIB, PLCH1, PLK5, PLSCR1, PTPRD, PTPRN2, RALYL, RASD2, RNF182, RNF32, RREB1, SIDT1, SLC22A3,
SLC2A13, SLC35F4, SLC66A2, SMARCA2, SNTG2, SORL1, SPARCL1, TAFA1, TFRC, TPD52L1, TUBA4A, VSNL1, WNT4, ZBTB34
